Cell type: Astrocyte, Brain, Neuroblastoma
Species: Homo sapiens
Database: CellMarker 2.0
Cell Ontology: CL:0000127
Papers: ATRX regulates glial identity and the tumor microenvironment in IDH-mutant glioma. Genome biology 2021 (PMID 34763709)
Tissue: Brain
Condition: Neuroblastoma

Marker genes (1):
- NFIA (nuclear factor I A): experiment (PMID 34763709)
